Organism: Mus musculus
Source: MSigDB 2026.2.Mm, Mammalian Phenotype Ontology

Members (38):
Ppib, Stim1, Sfrp4, Inpp5d, Ebf2, Fgfr3, Fam210a, Col1a1, Esr1, Runx3, Ly6a, Gja1, Lgals3, Il10, Mecom, Dnmt3a, Clec11a, Calca, Chad, Col1a2, Isg15, Clcn7, Wnt16, Lrp5, Pls3,
Col12a1, Cldn18, Slc24a3, Serpinf1, Klf10, Ano5, Id1, Ppard, Fzd9, Csf1r, Bbx, Snx10, Ncor2

Gene list: MP_DECREASED_BONE_STRENGTH
reduced ability of bone to endure the application of force without yielding or breaking
Exact source: MP:0004991
